Organism: Homo sapiens
Source: Orphanet rare diseases and associated genes

Associated genes (2):
- MEFV (MEFV innate immunity regulator, pyrin): disease-causing germline mutation(s), PMID:28835462
- PTPN6 (protein tyrosine phosphatase non-receptor type 6): major susceptibility factor, PMID:21406173

Disease: Sweet syndrome
A rare inflammatory disease characterized by abrupt appearance of painful, edematous and erythematous papules, plaques and nodules on the skin, and frequently accompanied by fever and neutrophilia with a dense infiltration of mature neutrophils that are typically located in the upper dermis. The disease is classically associated with inflammatory disease, pregnancy, infection (mostly of the upper respiratory tract), or vaccination but may be idiopathic, associated with a hematological or visceral malignancy, or drug-induced.
Identifier: ORPHA:3243
Parent terms: is a Genetic autoinflammatory syndrome with skin involvement; is a Rare hereditary autoinflammatory disease; is a Autoinflammatory syndrome with skin involvement; is a Pyogenic autoinflammatory syndrome; is a Autoinflammatory syndrome of childhood
